Atg8-family conjugating enzyme activity
Drosophila melanogaster, Gene Ontology annotations

Isoenergetic transfer of an Atg8 family modifier from one protein to a phosphatidylethanolamine or phosphatidylserine on a membrane, via the reaction X-Atg8 + Y = Y-Atg8 + X.

Identifier: GO:0141046
Synonyms: APG8 conjugating enzyme activity; Atg8-like conjugating activity
Parent terms: is a ubiquitin-like protein conjugating enzyme activity
Aspect: molecular function
Evidence codes: IBA biological aspect of ancestor; ISS sequence or structural similarity

Genes annotated directly (1):
- Atg3 (Autophagy-related 3): enables, ISS; IBA
